PRILOCAINE
Homo sapiens, DGIdb

Targets (11):
- SCN9A (sodium voltage-gated channel alpha subunit 9): blocker; ChEMBL
- SCN7A (sodium voltage-gated channel alpha subunit 7): blocker; ChEMBL
- SCN5A (sodium voltage-gated channel alpha subunit 5): blocker; ChEMBL, TEND, TTD, TdgClinicalTrial
- SCN3A (sodium voltage-gated channel alpha subunit 3): blocker; ChEMBL
- SCN1A (sodium voltage-gated channel alpha subunit 1): blocker; ChEMBL
- SCN11A (sodium voltage-gated channel alpha subunit 11): blocker; ChEMBL
- SCN4A (sodium voltage-gated channel alpha subunit 4): blocker; ChEMBL
- SCN2A (sodium voltage-gated channel alpha subunit 2): blocker; ChEMBL
- SCN10A (sodium voltage-gated channel alpha subunit 10): blocker; ChEMBL
- G6PD (glucose-6-phosphate dehydrogenase): FDA, PharmGKB
- SCN8A (sodium voltage-gated channel alpha subunit 8): blocker; ChEMBL
